tumorassociated
Homo sapiens, Harmonizome dataset GeneRIF Biological Term Annotations

Set type: biological term
Association: gene-biological term associations from literature-supported statements describing functions of genes
Measurement: association by literature curation

Genes (195):
IHH, KDR, CENPW, ENG, ALOX15B, GPC3, TLR5, EFEMP1, TRG, TNFRSF6B, ODAM, LGALS3, ADM, STAT3, POLB, HSPH1, AXIN1, CD274, GSTP1, MUC2, HIF1A, MTA1, RAD51, IL10, CXCL8,
FLT1, FOLH1, KLRK1, LPL, CXCR6, LIF, EDNRA, CD82, STAT1, CA9, CD1D, DNMT1, PVR, VASH1, HMMR, NOTCH1, CIITA, ERBB2, RPSA, TRAV24, SPINK1, EPCAM, ADAM12, CAV1, NFATC2,
WNT5A, U2AF1, AKT1, LGALS3BP, SMAD2, TRD, TNFRSF17, GLI1, MAL2, AXL, NAA10, TNFSF10, CTAG1B, MAGEA3, YBX1, MIR20A, LUM, FUS, KIT, BMP7, ETS2, RETN, SMAD3, PIK3CA, AGR2,
SHH, TGFB2, PTP4A3, CD33, PRAME, AREG, TNFSF11, VEGFC, M6PR, CD276, BTN3A1, TTK, HBEGF, EBAG9, HMGB1, TGFA, BSG, CCL2, LY6K, IL15, FOXP3, CD248, CPM, KLK4, MKI67,
MUC1, APC, OXT, KCNN4, FERMT2, PALLD, RIGI, PIK3CG, SPP1, STEAP1, ITGB1, FOXO3, CSF2, VEGFD, RBBP9, CD68, THY1, CTSS, IL21, MUC5AC, MMP9, BMP6, CD226, MIR183, TNFRSF11A,
F2RL1, VEGFA, HLA-A, HRG, PTGS2, RHOQ, VASH2, IL18, ITGAE, MIR21, CD209, MIR17, CYP24A1, NUCB1, LIMS1, MICA, PGF, SHARPIN, LGALS1, FASN, TLR4, FOLR2, DKK1, MIR511, PLAUR,
TMEM259, MAD2L1, PDGFRB, GPNMB, FMOD, BMP4, BRCA1, ADAMTS1, CDH1, COTL1, SDC1, BRCA2, C1QBP, IL17A, PITPNM3, AQP1, ATP6V0A2, IGF2BP3, CTSE, DDIT3, IL32, MTOR, CCL18, ADAM10, TGFB1,
BIRC5, ICOSLG, RARB, MAGEA11, TGFBR2, ADAM17, IL6, CSF1, RACK1, ST6GALNAC1, EGFR, TSC2, PDGFB, PRSS1, FOXF1, CXCL16, NUF2, IGF1, IL11, SFTPA1
